Transcription factor: PAX1 (paired box 1)
Species: Homo sapiens
Database: ChEA3 tissue library, lung
Content: genes co-expressed with the factor in samples of this tissue

Co-expressed genes (300):
KCNJ1 MTCO3P39 TPRXL IGKV3-7 CLLU1 LPAL2 POTEM LRTM3 SCN4A SLC6A20 GGT3P RP11-169L17.3 CHEK2 LPA SEPTIN14 CIROZ OPRD1 TPH2 PDE6A GCM2 RPL23AP87 SLC5A12 KCNN2 SLC24A2 USP17L7
RP11-690G19.4 KCNJ14 PHKBP1 RP11-307A17.2 DGKE RP11-108N13.1 SPTA1 IGKV1OR9-1 WHAMMP3 AC023491.2 NLRP12 EIF4A3P1 XKR4 KSR2 DUX4L26 CFAP107 ATG3P1 GRIN2B OR51V1 WNT9B SLCO6A1 OR8D1 PLEKHD1 AIRE RP11-427G18.1
RP11-359P18.7 ZAN RP11-23A22.1 CNN2P11 OR8G3 ZNF736P11Y SCGB3A1 TTC7B BCRP8 SPATA31E2P RAB6C-AS1 CYCSP4 RCN1P1 AL133244.1 RPS24P18 STPG1 PYDC1 TXNP2 ZNF527 H3-4 ABCC13 SPATA33 TRGVB KIR3DX1 CDH8
SYCP1 YWHAQP5 GABRR3 NANOG C8orf34 SIGLEC8 RGSL1 TMEM108 TCP10L3 RP11-754I20.3 SLC2A5 RP11-22C11.1 CT476828.21 CT476828.5 CH17-39B16.2 HECW1 MROH7 ZNF674 DCHS2 GALNTL6 CYB5R5 AQP12B FOXD4L5 NOP56P1 ABHD1
RPL3L GOLGA2P5 DUX4L18 SLC22A2 RPS7P3 TBC1D29P OR6Q1 MYO15A DNAH8 RP4-655L22.4 RP11-308D16.2 SHC4 CES3 AC136289.1 ZNF496 ZFP42 IL17B FAM106A RP11-574M7.1 CA5A RPL12P6 OR2AG2 ZNF506 AC079355.1 LURAP1
TOPAZ1 RP11-60C6.6 MYOM3 GTF2IP13 FAM90A24 DUX4L19 PRLHR GOLGA8CP CT476828.20 REDIC1 TUBB8 RP11-74M13.4 KCNB1 RP11-402K9.1 LINC02898 CPN2 DLGAP2 EYS EPS15P1 WNT10A CTB-33G10.1 OTOG SLC6A5 PATE4 MYCBPAP
C20orf204 ZNF200 PPM1D OTC CYP2E1 RGMA PCDH15 DBT GRM4 NPFFR1 CTD-2282P23.1 CHRNA7 STARD6 FAM135B ZNF225 RAD51D TECRL POU6F2 ABCC12 SCN10A RP11-321E2.2 AC009299.4 ZDHHC15 PSG7 GOLGA8J
IGKV2D-14 PGBD4 KIF6 RP11-444E17.6 NWD2 FAM47E ZNF716 OR4A14P CACNA1S KCNMB1 ANKLE1 SPATA31D5P IGFL4 GLIPR1L2 PNPLA5 ANKRD20A8P CDC27P1 RP11-526A4.1 CACNB4 USP49 FRG2KP ZKSCAN3 ZNF345 IYD CICP24
GPR179 SLC22A8 UTS2B HTRA4 GOLGA8K USH2A USP17L11 EPPIN KATNAL2 NBEAP1 ZNF396 CFAP92 MED9 SULT1C5P DEUP1 MYLK3 LRRTM4 OR7E94P ABCD1P5 MPPED2 MTCO1P1 CPNE6 RP11-153M7.3 AC008072.1 BBS5
AP002962.1 ATP5MGL GALR1 COL19A1 RP1-76C18.1 SLCO1A2 ADAM7 ZNF793 SACK1F RP11-474L23.3 ADGRA1 GADL1 CCDC30 SLC13A5 OR11A1 RDH16 DYNAP SLC51A ZNF670-ZNF695 POM121L7P LDHAL6CP MYH4 RP11-629F19.1 GSG1 SPDYE1
TEX9 OR1AB1P RP11-536C10.3 ADH4 ZNF157 NUBPL MPHOSPH9 RP1L1 SLC22A25 MGAT4C GPALPP1 YWHAEP7 FAM9C L2HGDH RNASE10 RP1-274L7.4 TCEANC2 MCF2L2 RP11-484L7.2 SLC36A3 ACSM2A TBCK DPY19L2P2 PDZD9 RP11-1042B17.1
KIAA1210 MEGF11 DRD5P2 CNTN2 KCNJ6 ABHD12B ANKRD20A3P CHP2 AC008132.13 KLHL33 CCDC148 MS4A4E GYG2P1 IGKV1D-33 POU2F1 LRRC2 CSMD1 SCART1 FBXO48 ZBTB8B HABP2 USP17L6P KIAA2012 AP1M1 ZNF788P
